# lipid transport involved in lipid storage (GO:0010877)

Organism: Caenorhabditis elegans
Source: WormEnrichr library GO Biological Process 2018
Set type: genes annotated to a Gene Ontology biological process

Genes (9):
- cup-5 (Polycystin cation channel PKD1/PKD2 domain-containing protein)
- mrp-4 (Multidrug resistance-associated protein 1)
- aex-2 (G-protein coupled receptor aex-2)
- aex-1 (C2 domain-containing protein aex-1)
- aex-3 (MAP kinase-activating death domain protein)
- aex-5 (Endoprotease aex-5)
- pbo-4 (Na(+)/H(+) exchanger protein 7)
- pbo-5 (Proton-gated ion channel subunit pbo-5)
- exp-1 (Gamma-aminobutyric acid receptor exp-1)
